Organism: Homo sapiens
Source: Harmonizome dataset Kinase Library Serine Threonine Kinome Atlas
Set type: kinase
Association: substrate-kinase associations from high-thorughput phosphoproteomics data
Measurement: protein phosphorylation by PSPA

Genes (100):
- DCP1A (decapping mRNA 1A)
- EPS8L2 (EPS8 signaling adaptor L2)
- CHAMP1 (chromosome alignment maintaining phosphoprotein 1)
- GPR162 (G protein-coupled receptor 162)
- USP20 (ubiquitin specific peptidase 20)
- SARAF (store-operated calcium entry associated regulatory factor)
- BBC3 (BCL2 binding component 3)
- CRTC1 (CREB regulated transcription coactivator 1)
- SRSF1 (serine and arginine rich splicing factor 1)
- SRSF2 (serine and arginine rich splicing factor 2)
- PITPNM2 (phosphatidylinositol transfer protein membrane associated 2)
- WTIP (WT1 interacting protein)
- PKP4 (plakophilin 4)
- CASP7 (caspase 7)
- WRNIP1 (WRN helicase interacting protein 1)
- TRA2A (transformer 2 alpha homolog)
- LBR (lamin B receptor)
- KMT2B (lysine methyltransferase 2B)
- PML (PML nuclear body scaffold)
- SLBP (stem-loop histone mRNA binding protein)
- CBARP (CACN subunit beta associated regulatory protein)
- THRAP3 (thyroid hormone receptor associated protein 3)
- IQCC (IQ motif containing C)
- ATXN2 (ataxin 2)
- U2AF2 (U2 small nuclear RNA auxiliary factor 2)
- NKX2-4 (NK2 homeobox 4)
- FOXK2 (forkhead box K2)
- FOXK1 (forkhead box K1)
- ZNF687 (zinc finger protein 687)
- LSM11 (LSM11, U7 small nuclear RNA associated)
- KAT6B (lysine acetyltransferase 6B)
- SPATA2L (spermatogenesis associated 2 like)
- CCDC137 (coiled-coil domain containing 137)
- RBL2 (RB transcriptional corepressor like 2)
- SP110 (SP110 nuclear body protein)
- SAPCD2 (suppressor APC domain containing 2)
- NFATC3 (nuclear factor of activated T cells 3)
- PRR14 (proline rich 14)
- NHSL1 (NHS like 1)
- APC2 (APC regulator of Wnt signaling pathway 2)
- TNFRSF1A (TNF receptor superfamily member 1A)
- INO80C (INO80 complex subunit C)
- ZSWIM8 (zinc finger SWIM-type containing 8)
- PAK4 (p21 (RAC1) activated kinase 4)
- SH3PXD2B (SH3 and PX domains 2B)
- SNIP1 (Smad nuclear interacting protein 1)
- ZNF638 (zinc finger protein 638)
- MEX3D (mex-3 RNA binding family member D)
- RABEPK (Rab9 effector protein with kelch motifs)
- MDC1 (mediator of DNA damage checkpoint 1)
- OBSCN (obscurin, cytoskeletal calmodulin and titin-interacting RhoGEF)
- PROSER3 (proline and serine rich 3)
- SLAIN2 (SLAIN family member 2)
- ATAD2 (ATPase family AAA domain containing 2)
- PDXDC1 (pyridoxal dependent decarboxylase domain containing 1)
- MPLKIP (M-phase specific PLK1 interacting protein)
- UHRF1 (ubiquitin like with PHD and ring finger domains 1)
- ULK1 (unc-51 like autophagy activating kinase 1)
- MAP3K11 (mitogen-activated protein kinase kinase kinase 11)
- ATP2C1 (ATPase secretory pathway Ca2+ transporting 1)
- RBMXL1 (RBMX like 1)
- BCLAF3 (BCLAF1 and THRAP3 family member 3)
- C2CD4C (C2 calcium dependent domain containing 4C)
- NFATC1 (nuclear factor of activated T cells 1)
- PPP1R13L (protein phosphatase 1 regulatory subunit 13 like)
- GAS2L1 (growth arrest specific 2 like 1)
- TBKBP1 (TBK1 binding protein 1)
- SIPA1L2 (signal induced proliferation associated 1 like 2)
- NCOA2 (nuclear receptor coactivator 2)
- NCOA5 (nuclear receptor coactivator 5)
- RIF1 (replication timing regulatory factor 1)
- HOXA4 (homeobox A4)
- WNK3 (WNK lysine deficient protein kinase 3)
- FOXM1 (forkhead box M1)
- APC (APC regulator of Wnt signaling pathway)
- ANKLE2 (ankyrin repeat and LEM domain containing 2)
- KIF1C (kinesin family member 1C)
- RANBP10 (RAN binding protein 10)
- TPR (translocated promoter region, nuclear basket protein)
- DGKQ (diacylglycerol kinase theta)
- MTCL1 (microtubule crosslinking factor 1)
- TMC8 (transmembrane channel like 8)
- BRF1 (BRF1 general transcription factor IIIB subunit)
- SPEN (spen family transcriptional repressor)
- SPEG (striated muscle enriched protein kinase)
- MISP (mitotic spindle positioning)
- KCTD2 (potassium channel tetramerization domain containing 2)
- PPP1R3D (protein phosphatase 1 regulatory subunit 3D)
- TMPRSS13 (transmembrane serine protease 13)
- SRRM1 (serine and arginine repetitive matrix 1)
- SRRM2 (serine/arginine repetitive matrix 2)
- RAI1 (retinoic acid induced 1)
- CCDC8 (coiled-coil domain containing 8 subunit of 3M complex)
- NSD1 (nuclear receptor binding SET domain protein 1)
- TAF4 (TATA-box binding protein associated factor 4)
- FOXO1 (forkhead box O1)
- KANK3 (KN motif and ankyrin repeat domains 3)
- TMIGD2 (transmembrane and immunoglobulin domain containing 2)
- TLCD2 (TLC domain containing 2)
- DCP1B (decapping mRNA 1B)

Gene list: CDK9
cyclin-dependent kinase 9. The protein encoded by this gene is a member of the cyclin-dependent protein kinase (CDK) family. CDK family members are highly similar to the gene products of S. cerevisiae cdc28, and S. pombe cdc2, and known as important cell cycle regulators. This kinase was found to be a component of the multiprotein complex TAK/P-TEFb, which is an elongation factor for RNA polymerase II-directed transcription and functions by phosphorylating the C-terminal domain of the largest subunit of RNA polymerase II. This protein forms a complex with and is regulated by its regulatory subunit cyclin T or cyclin K. HIV-1 Tat protein was found to interact with this protein and cyclin T, which suggested a possible involvement of this protein in AIDS. [provided by RefSeq, Jul 2008] (NCBI Entrez Gene Database, 1025)
